Organism: Rattus norvegicus
Source: Rat Genome Database, Mammalian Phenotype annotations

Genes whose perturbation gives this phenotype (1):
- Dnd1 (DND microRNA-mediated repression inhibitor 1): PMID:22655094

Phenotype: absent germ cells
absence of germ cells, that is, any of the reproductive (generative) cells of a multicellular organism, whether they are undifferentiated or fully differentiated
Identifier: MP:0004806
Parent terms: is a decreased germ cell number
